Disease: hypoinsulinemic hypoglycemia with hemihypertrophy
Species: Rattus norvegicus
Database: Alliance of Genome Resources disease annotations
Description: An inherited metabolic disorder characterized by neonatal macrosomia, asymmetrical overgrowth, and recurrent, severe hypoinsulinemic hypoglycemia in infancy that has material basis in heterozygous activating mutation in the AKT2 gene on chromosome 19q13.2.
Identifier: DOID:0112263
Synonyms: HIHGHH; hypoinsulinemic hypoglycemia and body hemihypertrophy; HYPOINSULINEMIC HYPOGLYCEMIA AND HEMIHYPERTROPHY
Parent terms: is a autosomal dominant disease; is a Facial Hemihypertrophy; is a hypoglycemia
Evidence codes: IEA electronic annotation

Associated genes (1):
- Akt2 (AKT serine/threonine kinase 2): implicated via orthology, IEA based on AKT2 (Hsa)
